Charcot-Marie-Tooth disease type 2B2
Homo sapiens, Alliance of Genome Resources disease annotations

A Charcot-Marie-Tooth disease type 2 that has material basis in homozygous mutation in the MED25 gene.

Identifier: DOID:0110179
Synonyms: ARCMT2B; AR-CMT2B2; Autosomal recessive axonal CMT4C3; Charcot-Marie-Tooth disease, axonal, autosomal recessive, B2; CHARCOT-MARIE-TOOTH DISEASE, AXONAL, AUTOSOMAL RECESSIVE, TYPE 2B2; Charcot-Marie-Tooth Disease, Axonal, Autosomal Recessive, Type B2
Parent terms: is a Charcot-Marie-Tooth disease type 2; is a autosomal recessive disease
Evidence codes: IAGP association of genotype and phenotype

Associated genes (1):
- PNKP (polynucleotide kinase 3'-phosphatase): implicated, IAGP
